GO term: vitamin D 24-hydroxylase activity
Species: Mus musculus
Database: Gene Ontology annotations
Description: Catalysis of the hydroxylation of C-24 of any form of vitamin D.
Identifier: GO:0070576
Parent terms: is a steroid hydroxylase activity
Child terms with annotated genes: 25-hydroxycholecalciferol-24-hydroxylase activity (1); 1-alpha,25-dihydroxyvitamin D3 24-hydroxylase activity (1)
Aspect: molecular function
Evidence codes: IEA electronic annotation; ISO sequence orthology; ISS sequence or structural similarity

Genes annotated directly (3):
- Cyp1a1 (cytochrome P450, family 1, subfamily a, polypeptide 1): enables, IEA; ISO
- Cyp24a1 (cytochrome P450, family 24, subfamily a, polypeptide 1): enables, IEA; ISS; ISO
- Cyp3a13 (cytochrome P450, family 3, subfamily a, polypeptide 13): enables, ISO
